Compound: scopolamine butylbromide
Species: Homo sapiens
Database: DSigDB
Evidence: PubChem bioassay activity

Targets (3):
- CHRM4 (cholinergic receptor muscarinic 4)
- CHRM1 (cholinergic receptor muscarinic 1)
- CHRM5 (cholinergic receptor muscarinic 5)
